calcium ion transport into cytosol
Sus scrofa, Gene Ontology annotations

The directed movement of calcium ions (Ca2+) into the cytosol.

Identifier: GO:0060402
Parent terms: is a positive regulation of cytosolic calcium ion concentration; is a calcium ion transmembrane import into cytosol
Aspect: biological process
Evidence codes: IBA biological aspect of ancestor; IEA electronic annotation

Genes annotated directly (3):
- RYR2 (ryanodine receptor 2): involved in, IEA
- CACNA1I (calcium voltage-gated channel subunit alpha1 I): involved in, IBA
- CACNA1G (calcium voltage-gated channel subunit alpha1 G): involved in, IBA
